# Human papillomavirus 125 putative E1 protein (gene: E1)

Organism: Homo sapiens
Source: Enrichr library Virus-Host PPI P-HIPSTer 2020
Set type: human proteins that interact, or are predicted to interact, with a virus or viral protein
Resource: http://phipster.org/

Genes (19):
ATM, BRCA1, CTNNB1, ELAVL1, ESR1, GRB2, ITGA4, NPM1, SRC, STAT1, TERF2, TK1, VCP, YWHAB, YWHAE, YWHAG, YWHAH, YWHAQ, YWHAZ
